type B pancreatic cell differentiation
Xenopus tropicalis, Gene Ontology annotations

The process in which relatively unspecialized cells acquire specialized structural and/or functional features of a type B pancreatic cell. A type B pancreatic cell is a cell located towards center of the islets of Langerhans that secretes insulin.

Identifier: GO:0003309
Synonyms: pancreatic B cell differentiation; pancreatic beta cell differentiation
Parent terms: is a enteroendocrine cell differentiation; part of endocrine pancreas development
Aspect: biological process
Evidence codes: IBA biological aspect of ancestor; ISS sequence or structural similarity

Genes annotated directly (4):
- insm1 (insulinoma associated 1): acts upstream of or within, ISS
- pdx1 (pancreatic and duodenal homeobox 1): involved in, IBA
- pax6l (paired box 6 like): involved in, IBA
- pax6 (paired box 6): involved in, IBA
